Organism: Homo sapiens
Source: Harmonizome dataset HMDB Metabolites of Enzymes
Set type: metabolite
Association: protein-metabolite associations by manual literature curation
Measurement: association by literature curation

Genes (77):
PLA2G10 PITPNM1 PTDSS1 PLA2G4A ATP8A1 PITPNM2 PLA2G4E CEPT1 LPCAT2 PITPNA ARFGAP1 PLA2G12A ATP9A CHKA PLB1 APOA5 LPCAT1 PITPNM3 PLA2G3 ABCB4 LPCAT3 ATP8B2 LRAT BDH1 PLA2G1B
PLSCR2 PLA2G2D ATP10A PLSCR4 PLA2G6 PLD2 PLA2G4C PLA2G5 PLD4 PLA2G12B ATP8B1 PEBP1 PLSCR1 MOGAT2 PLA2G15 ATP11C PNPLA6 PLA2G4B PLA2G4F ATP10B PCTP SGMS2 ATP10D CHPT1 ATP11A
PLSCR3 ATP8B3 PLD6 PLA2G4D PLCD3 LYPLA1 ATP8B4 PLA2G2A CLC PLD3 PCYT1A ATP11B PCYT1B PEMT PLA2G2E PITPNB PLA2G2C LCAT PLD1 ATP8A2 PLSCR5 PEBP4 LYPLA2 PLTP SGMS1
SCGB1A1 PLA2G2F

Set: PC(20:4(8Z,11Z,14Z,17Z)/22:4(7Z,10Z,13Z,16Z))
Link: http://www.hmdb.ca/metabolites/HMDB08482
